HS3ST3A1 (Homo sapiens): relations recorded in curated interaction databases

HS3ST3A1 interacts with PIPSL (BioGRID) [PMID 33961781]; TNIP2 (BioGRID) [PMID 27609421]; UPF2 (BioGRID) [PMID 15231747].